Organism: Canis lupus familiaris
Source: Gene Ontology annotations
Aspect: biological process
Evidence codes: IEA electronic annotation

Genes annotated directly (1):
- DPYS (dihydropyrimidinase): involved in, IEA

GO term: CMP catabolic process
The chemical reactions and pathways resulting in the breakdown of CMP, cytidine monophosphate.
Identifier: GO:0006248
Synonyms: CMP breakdown; CMP catabolism; CMP degradation
Parent terms: is a pyrimidine ribonucleoside monophosphate catabolic process; is a pyrimidine ribonucleotide catabolic process; is a CMP metabolic process
